Term: ICD10:K599
Species: Homo sapiens
Database: DISEASES (Jensen lab), knowledge channel; confidence from 1 to 5

Genes annotated directly (2):
- SAA2 (serum amyloid A2): confidence 3, AmyCo
- SAA1 (serum amyloid A1): confidence 3, AmyCo

Genes annotated directly: confidence 5, MedlinePlus (33):
- ABCB1 (ATP binding cassette subfamily B member 1)
- ABCG5 (ATP binding cassette subfamily G member 5)
- ABCG8 (ATP binding cassette subfamily G member 8)
- ACTG2 (actin gamma 2, smooth muscle)
- APC (APC regulator of Wnt signaling pathway)
- ATG16L1 (autophagy related 16 like 1)
- FLNA (filamin A)
- HLA-DRB1 (major histocompatibility complex, class II, DR beta 1)
- IL10 (interleukin 10)
- IL10RA (interleukin 10 receptor subunit alpha)
- IL10RB (interleukin 10 receptor subunit beta)
- IL12B (interleukin 12B)
- IL23R (interleukin 23 receptor)
- IRF5 (interferon regulatory factor 5)
- IRGM (immunity related GTPase M)
- JAK2 (Janus kinase 2)
- LMOD1 (leiomodin 1)
- LRRK2 (leucine rich repeat kinase 2)
- MUC2 (mucin 2, oligomeric mucus/gel-forming)
- MUTYH (mutY DNA glycosylase)
- MYH11 (myosin heavy chain 11)
- MYLK (myosin light chain kinase)
- NOD2 (nucleotide binding oligomerization domain containing 2)
- NRG1 (neuregulin 1)
- NRG3 (neuregulin 3)
- PTPN2 (protein tyrosine phosphatase non-receptor type 2)
- SEMA3C (semaphorin 3C)
- SEMA3D (semaphorin 3D)
- SLC22A4 (solute carrier family 22 member 4)
- SLC22A5 (solute carrier family 22 member 5)
- STAT3 (signal transducer and activator of transcription 3)
- STK11 (serine/threonine kinase 11)
- TYK2 (tyrosine kinase 2)

Genes annotated directly: confidence 5, MedlinePlus | confidence 4, UniProtKB-KW (6):
- EDN3 (endothelin 3)
- EDNRB (endothelin receptor type B)
- GDNF (glial cell derived neurotrophic factor)
- NRTN (neurturin)
- RET (ret proto-oncogene)
- SOX10 (SRY-box transcription factor 10)

Genes annotated directly: confidence 4, UniProtKB-KW (4):
ECE1, KIFBP, L1CAM, ZEB2
